Phenotype: increased level of cadmium-induced proteins during G0
Species: Schizosaccharomyces pombe
Database: PomBase single-locus phenotype annotations
Description: A cell phenotype observed in which the amount of protein encoded by genes normally induced by exposure to cadmium ions measured in a cell is higher than normal when the cell is in G0 phase.
Identifier: FYPO:0003870
Synonyms: increased level of cadmium-induced proteins during cell quiescence; increased level of cadmium-induced proteins during quiescence; increased level of proteins expressed during cellular response to cadmium during G0; increased level of proteins induced by cadmium during G0; increased protein level of genes (normally) induced during cadmium stress during G0
Parent terms: is a increased protein level during G0

Genes whose perturbation gives this phenotype (1):
- rpn12 (proteasome regulatory particle lid subunit RPN12): mts3-1 (unknown, Not assayed or wild type, Other) PMID:20133687
